# xy body

Organism: Homo sapiens
Source: Harmonizome dataset GO Cellular Component Annotations 2015
Set type: cellular component

A structure found in a male mammalian spermatocyte containing an unpaired X chromosome that has become densely heterochromatic, silenced and localized at the nuclear periphery. (Gene Ontology, GO_0001741)

Genes (14):
- SMARCB1 (SWI/SNF related BAF chromatin remodeling complex subunit B1)
- UBE2B (ubiquitin conjugating enzyme E2 B)
- SMARCC1 (SWI/SNF related BAF chromatin remodeling complex subunit C1)
- SIN3B (SIN3 transcription regulator family member B)
- UBE2A (ubiquitin conjugating enzyme E2 A)
- RAD18 (RAD18 E3 ubiquitin protein ligase)
- DMRTC2 (DMRT like family C2)
- DNMT3A (DNA methyltransferase 3 alpha)
- PBX4 (PBX homeobox 4)
- ESCO2 (establishment of sister chromatid cohesion N-acetyltransferase 2)
- H2AX (H2A.X variant histone)
- ATR (ATR checkpoint kinase)
- BIRC2 (baculoviral IAP repeat containing 2)
- MAEL (maelstrom spermatogenic transposon silencer)

Link: http://amigo.geneontology.org/amigo/term/GO:0001741
